pontocerebellar hypoplasia type 15
Danio rerio, Alliance of Genome Resources disease annotations

A pontocerebellar hypoplasia that has material basis in homozygous or compound heterozygous mutation in the CDC40 gene on chromosome 6q21.

Identifier: DOID:0112326
Synonyms: PCH15
Parent terms: is a autosomal recessive disease; is a pontocerebellar hypoplasia
Evidence codes: IEA electronic annotation

Associated genes (1):
- cdc40 (cell division cycle 40 homolog (S. cerevisiae)): implicated via orthology, IEA based on CDC40 (Hsa)
